Organism: Schizosaccharomyces pombe
Source: PomBase single-locus phenotype annotations

Genes whose perturbation gives this phenotype (4):
- bub1 (protein kinase Bub1): bub1-deltaGLEBS (partial_amino_acid_deletion, Not assayed or wild type, microscopy) PMID:19680287
- dis1 (TOG/XMAP215 microtubule plus end tracking polymerase Dis1): dis1-6A (amino_acid_mutation, Not assayed or wild type, microscopy) PMID:16920624
- bub3 (mitotic spindle checkpoint WD repeat protein Bub3): bub3delta (deletion, microscopy) PMID:19680287
- bir1 (survivin Bir1): bir1-N-5a (amino_acid_mutation, Not assayed or wild type, cell growth assay) PMID:20739936; bir1-N-5D (amino_acid_mutation, Not assayed or wild type, cell growth assay) PMID:20739936; bir1-8A (amino_acid_mutation, Not assayed or wild type, cell growth assay) PMID:20739936

Phenotype: decreased protein localization to kinetochore during mitotic metaphase
A cell phenotype observed in the vegetative growth phase of the life cycle in which the localization of a protein to the kinetochore of a chromosome is decreased during metaphase of mitosis.
Identifier: FYPO:0007244
Synonyms: decreased protein localisation to kinetochore during mitotic metaphase; decreased protein localization to kinetochore during metaphase during mitotic cell cycle; reduced protein localization to kinetochore during mitotic metaphase
Parent terms: is a decreased protein localization to kinetochore during mitotic M phase
